# adult ureter

Organism: Drosophila melanogaster
Source: Alliance of Genome Resources curated wild-type expression

Proximal segment connecting a pair of Malpighian tubules to the alimentary canal in the adult. The ureter is surrounded by longitudinal and circular muscles.

Genes expressed here (3):
- Irk1 (Inwardly rectifying potassium channel 1): (adult stage, RNA in situ) PMID:16169954
- Alp4 (Alkaline phosphatase 4): (adult stage, in situ reporter) PMID:9264456
- Irk3 (Inwardly rectifying potassium channel 3): (adult stage, RNA in situ) PMID:16169954

Identifier: FBbt:00005732
Parent terms: is a adult Malpighian tubule segment; is a ureter; part of adult stem cell zone of Malpighian tubule
